Gene set: abnormality of skin pigmentation
Species: Homo sapiens
Database: Harmonizome dataset GWASdb SNP-Phenotype Associations
Description: An abnormality of the pigmentation of the skin. (Human Phenotype Ontology, HP_0001000)
Link: http://jjwanglab.org/gwasdb/gwasdb2/gwasdb2/go_trait/HP:0001000
Set type: phenotype
Association: gene-phenotype associations by manual GWAS curation
Measurement: genetic association by data aggregation from genome-wide association and other genetic association studies

Genes (100):
HERC2, MC1R, OCA2, AFG3L1P, CTXN2, ZNF276, DPEP1, SPATA33, SPIRE2, CDK10, FANCA, CHMP1A, DUT, PRDM7, DBNDD1, SLC12A1, SLC24A5, ANKRD11, SLC44A4, SHC4, SPATA2L, CPNE7, SPG7, CEP152, TYR,
DRC4, ATP8B4, SLC24A4, ZNF778, BTNL2, SEMA6D, CENPBD1P, LPP, ATXN2, IRF4, C1QTNF6, RNASET2, NTM, RERE, FBN1, IKZF4, IL2RA, EIF6, RPGRIP1L, UBASH3A, NOTCH4, HLA-DQA1, TNXB, AGPAT1, BNC2,
EGFL8, DDX39B, RNF5, SLC1A2, GTF2H4, CCHCR1, ATAT1, MUCL3, GZMB, POU5F1, HCG22, PSORS1C3, TRIM15, TRIM31, TG, BACH2, CASP7, TRIM26, NEU1, FOXP1, SMOC2, TICAM1, APOE, ZMIZ1, NXPH1,
ATP8B1, NEK6, SH2B3, ICA1, TOMM40, UBE2E2, CNTN4, TNFRSF11A, CIB4, ST3GAL1, SRBD1, DOK6, PHLDB2, GABRB1, DSC3, CLYBL, PRH1-PRR4, SORCS1, DOCK4, GHSR, CSMD1, DIPK1C, NCS1, IFIH1, POLR1HASP
